# amylin receptor signaling pathway

Organism: Gallus gallus
Source: Gene Ontology annotations
Aspect: biological process
Evidence codes: IEA electronic annotation

A G protein-coupled receptor signaling pathway initiated by amylin binding to its receptor on the surface of a target cell, and ending with the regulation of a downstream cellular process.

Genes annotated directly (2):
- CALCR (calcitonin receptor): involved in, IEA
- RAMP3 (receptor activity modifying protein 3): involved in, IEA

Identifier: GO:0097647
Synonyms: amilyn receptor signalling pathway
Parent terms: is a calcitonin family receptor signaling pathway
Child terms with annotated genes: amylin receptor 1 signaling pathway (1); amylin receptor 2 signaling pathway (1); amylin receptor 3 signaling pathway (2)
